# Tongue Neoplasms

Organism: Homo sapiens
Source: miEAA, HMDD precursor

microRNAs (7):
hsa-mir-15b, hsa-mir-184, hsa-mir-195, hsa-mir-200b, hsa-mir-375, hsa-mir-491, hsa-mir-639
